Organism: Homo sapiens
Source: miEAA, NPInter precursor

microRNAs (2):
hsa-mir-191 hsa-mir-421

microRNA set: PGGT1B
